Phenotype: normal vacuolar morphology during vegetative growth
Species: Schizosaccharomyces pombe
Database: PomBase single-locus phenotype annotations
Description: A physical cellular phenotype observed in the vegetative growth phase of the life cycle in which the size, shape, or structure of the fungal-type vacuole is normal (i.e. indistinguishable from wild type)..
Identifier: FYPO:0004247
Synonyms: normal vacuole morphology during vegetative growth
Parent terms: is a normal subcellular component during vegetative growth

Genes whose perturbation gives this phenotype (7):
- apl3 (AP-2 adaptor complex subunit Alp3): apl3delta (deletion, microscopy) PMID:26749213
- atg8 (autophagy-associated protein Atg8): atg8-G116A (amino_acid_mutation, Not assayed or wild type, microscopy) PMID:30451685
- cfr1 (CHS5-like protein Cfr1): cfr1delta (deletion, microscopy) PMID:27974503
- fsv1 (SNARE Stx8): fsv1delta (deletion, microscopy) PMID:33788833
- gpp74 (VPS74p family protein): gpp74delta (deletion, microscopy) PMID:32918581
- hfl1 (transporter Hfl1): hfl1-F388A (amino_acid_mutation, Not assayed or wild type, microscopy) PMID:30451685; hfl1-D391A (amino_acid_mutation, Not assayed or wild type, microscopy) PMID:30451685; hfl1-1-410 (partial_amino_acid_deletion, Not assayed or wild type, microscopy) PMID:30451685; 5 more
- vsl1 (SNARE protein Vam7): vsl1delta (deletion, microscopy) PMID:25378562
